Organism: Homo sapiens
Source: ChEA3 tissue library, cervix
Content: genes co-expressed with the factor in samples of this tissue

Co-expressed genes (300):
RPS15AP40, TIPE2, CPXM2, RP11-87C12.2, GPR171, CTD-2301A4.3, RP3-522P13.1, RPL21P131, RPL21P112, CARD17P, RPL34P27, FTH1P10, CRIPTO3, RP11-229M1.2, RP11-140L24.3, CLEC2D, GZMH, SIGLEC11, CACNG2, RP11-536C10.1, RPS24P13, TBX21, RP11-364M6.1, MTND6P18, LGALS2,
GSAP, GPM6A, TRBC1, IL17A, AC013404.1, ST3GAL6, PRRG3, NCALD, AC110926.4, BTLA, RHBG, NR1I3, SLITRK2, CH17-60O17.11, IGHVII-44-2D, RP11-195B21.3, TMIGD3, RP11-153I24.5, RP11-157G21.2, CCDC197, CTD-2015H6.2, RPS6P25, RPL7P50, RP11-621K7.1, GLRX,
ZCCHC10, ADORA2A, ICOS, NPHS1, CD3D, AOC1, CYP3A43, SLC9A7P1, CCL2, ATF7IP2, RPS5P2, JAKMIP2, GZMA, PLAAT4, GMFB, MARCHF1, IGHVII-20-3, TMEM121B, ZNF880, ITM2A, RP11-631M6.2, MTND4LP30, SHC1P2, SLAMF6, ZNF302,
PIK3CG, TLR5, RENBP, APOOL, RP5-859M6.1, RP11-118F2.2, SRFBP1, ADAM1B, RP11-215A21.2, APOBR, PLAAT3, CHRNA6, FBP1, BST1, MTCO1P14, RAMAC, VCF2, C2orf76, C2orf80, MILR1, ATRNL1, CD1B, BID, HIKESHI, RPL23AP48,
CCDC174, RP11-275I14.2, RP3-455J7.3, HTR3B, RPL21P13, CCL7, RP11-382D8.5, TNFRSF10C, MS4A6A, RP11-346I3.2, ZNF599, HS3ST1, LCP2, RP11-48B14.1, MLANA, RP11-1072C15.1, RP11-175B9.3, PIGP, RP11-106M7.4, ANKRD30BP2, B2M, IGSF6, IL22, TYROBP, BNIP3P28,
CABP7, P2RY14, SLC7A9, RP11-7F17.1, SLC15A3, RP4-597J3.1, RABGEF1, CYBB, FBXO27, HSP90AA5P, TMEM216, SFR1, LPAR4, SIGLEC7, CARD8, RP11-553N16.1, DNASE1L3, MRPS18C, FERMT3, ATAD3C, UBD, GPR84, RPL32P34, CHURC1-FNTB, NCF1,
EFHB, HSP90AA2P, ZPR1, GAPT, RPS26P35, CXCL14, AC091633.2, COX17, HEPACAM2, RP11-403P14.1, LY96, CYTIP, SLA, RGS10, AC006445.7, XAGE5, KCNJ2, IL2, ZNF273, CCDC159, RP5-1056L3.3, HLA-DRB6, LAIR2, RP3-476K8.4, RP11-458F8.3,
CHST9, RPL26P31, EPSTI1, LGALS4, HAVCR2, RPL10P5, MTND6P9, CLEC12A, DTHD1, FUT2BP, TNFSF13B, TLK2P1, RPS6P20, RPL24P8, FGR, LRRC34, HLA-DMB, RP3-340B19.2, ITGAM, HMGCS2, NEUROD2, RPS27AP2, PLEKHA3, HMGN2P46, AC073055.2,
CD2, LPAR6, SIGLEC14, FGF23, FBXO6, RPS12P21, RP1-296G17.3, HLA-DPA1, VPS29, NUB1, MAP3K13, PCDHA5, PILRA, RP11-405L18.4, RP11-113C12.2, CASP1, C1orf54, DIRAS2, RP11-588L15.1, ELOCP14, ELOCP7, PPP1R2C, HLA-DRB8, NDUFA5P12, MRPS21P1,
RPL17P3, BOLA2P1, RP11-665E10.1, ABC7-481722F1.1, RP11-163O19.10, AQP7P2, REG1A, MRPS33P2, LAMTOR3, LRRIQ4, NACAP7, SPATA1, SLC25A5P2, AC010492.2, SNRPD2P1, RP11-476B13.2, GUCA2A, NRBF2P3, RP11-1099M24.7, WASHC3, PDCD5P1, CCL17, AQP8, HLA-DOB, RP1-228H13.1,
NRBF2P4, RPS17P2, GPA33, NEDD4L, RP11-462B18.1, ERC2, S100B, AHDC1, RPL15P18, RPL17P41, BLOC1S2, HSPE1P7, BHMT2, DEFA1, ATP5F1EP2, OTUD1, TREM1, SINHCAFP3, RUNX3, SLC17A4, PKD2L1, CPB1, NLRP3, ST13P18, RPL34P34,
AKR1B10P2, RP3-525L6.2, TTC39B, SAMD9L, ACTN2, RGS18, COMMD6, RP13-228J13.6, CCR5, DNAAF1, STX11, CCNI2, RPL36AP13, XCL2, APOA4, RPL12P25, AIF1, NCF2, TBK1, SIRPG, MPP1, NIPSNAP3A, FABP1, TLDC2, NAP1L6P

Transcription factor: ZNF366 (zinc finger protein 366)
